Gene set: OVMANA
Species: Homo sapiens
Database: Enrichr library DepMap CRISPR GeneDependency CellLines 2023
Set type: genes whose CRISPR knockout reduces the fitness of a cancer cell line
Resource: https://depmap.org/

Genes (451):
STAMBP, SFTA2, MDM2, CIZ1, TLE1, CYC1, PEX1, STK11, RAB10, NCOA4, AARSD1, UBE2H, NDUFS2, KLF16, ADSS2, ACR, RANBP10, SLC71A1, UQCRQ, KIAA1143, NDE1, IDH3A, RMI2, DPM2, B4GALT7,
UBE2G2, MEMO1, FBXO11, SCG5, DLG5, PEX6, ITM2B, ATP23, CLK2, OST4, TGIF1, KLHL12, ATF7IP, TMEM167A, EID2, FASTKD4, OR4N2, CASC3, TMEM127, MED19, CTNNA1, LIN54, PPTC7, ZFAND5, HOXC4,
PRPF39, RSPH9, TSPYL5, USE1, TRIM46, ITGA3, SMARCA4, NUTM2A, ABHD11, ATXN7L3, MAEA, UMPS, PAQR6, ANKRD39, FSCN1, SH3BP5L, VPS52, DACT3, ZFP36L1, OR2T2, EXOC4, HNRNPR, PGBDF, JPH4, RPL41,
ZC3H3, TMT1A, TRMT61B, PRR7, TFAP2A, MZT2A, ZNF593, RABL2A, MBD6, SETD1B, CHST8, ADNP, SOWAHC, GOT2, ZDHHC18, TAF5L, SSBP3, DPM3, PHC1, CARM1, BRK1, RIMKLB, PDCL3, PIGY, RGP1,
PRKCA, UQCC3, CMIP, NDUFA8, COX5B, ABCD1, MRPL58, ERBB2, KLF5, GOLGA8N, CNOT9, COX18, ARL4D, UBR5, UBE2S, FAM168A, ZC3H13, STARD7, DIDO1, NAGLU, NDUFB4, GON4L, CCDC74B, SSH2, WDR48,
ATP5IF1, EHBP1L1, MECOM, CIT, ATP6V0E1, EGLN2, FADD, COX10, PRUNE1, TOR2A, CCNE1, ARID1B, IER3IP1, RCC1L, OTUD5, DHRS4, PXN, SLC25A5, EXOC8, RHOF, UBE2V1, FOXO3, PIGH, OSBPL9, ARID2,
E2F1, TRIT1, UQCC2, RNASE13, VEZF1, PTGIS, WDR44, CDH26, OR8A1, FITM1, CERS2, RHPN2, CLPX, FBLIM1, EFR3A, MAML2, KLHL11, PC, TWF1, NFATC2IP, ZNF658, VOPP1, TK2, CDC42SE1, ARHGAP29,
KDM5C, NAMPT, OLFML3, PRKAR2A, NFKBIE, CTRB2, BLTP2, ST3GAL1, SOCS3, EEIG1, TOX4, MARK2, RDM1, CTNND1, WDTC1, IQCC, FAF2, NAA30, ATP6V0A1, SYT11, LAMTOR4, RICTOR, TRIM9, CDH1, ZNF763,
NDUFA13, SPG21, GOLGA6D, ARID4B, PAX8, VPS29, MYBL2, WASHC3, RRAGA, NFKB2, SETDB1, ERCC6L2, FERMT2, XYLT2, AP1G2, ACD, HOXC10, TINAGL1, UXS1, CDC25B, TPBGL, ATP5ME, TMEM50B, TTLL11, SDHB,
PPM1G, PDE4D, EGLN1, PHF12, MLX, STEAP3, DERL1, RELA, MAP2K7, MIOS, CRAMP1, GMNN, ZNF638, TMX2, VPS54, HRH3, TCERG1, SNRNP48, PSG5, ZZZ3, ASH1L, RAB11A, PSMF1, MDH2, ZDHHC20,
MED10, FOSL2, TADA2A, SLC3A2, HNRNPF, MANF, SLC25A33, E2F3, SMIM3, OR10C1, NDUFA5, INTS10, NT5C, BAP1, FIMP1, LGALS3BP, JAZF1, AKT2, ARF1, DRG1, TACC3, POGZ, MYG1, DLX5, PABIR1,
PIAS1, SMG8, ITPK1, TPM4, COG4, DAZL, KAT2A, TGFBRAP1, ANKMY2, FKBP1A, VCF2, CENPF, METTL15, NUDT16L1, GRIN2A, PYURF, NDUFC1, VTI1B, HNRNPA0, CNIH4, CTSF, NDUFB8, SCAF1, FAM50A, CA5A,
MICOS10, SVBP, H4C3, ARHGAP23, PIGW, SAMD4A, HTT, RCOR1, HJV, RASSF4, VPS8, MRPL12, AP3B1, WWTR1, DROSHA, TM9SF1, KRTAP10-9, CADM4, LST1, MT1X, ZNF217, COG7, PLEKHM1, PEX26, CEBPB,
HYDIN, HS1BP3, OR4K1, NDUFA6, CNOT2, RNF123, PDCD6IP, MZF1, NFYA, CRTC3, KIDINS220, TADA1, ACHE, ZNF706, RHBDF2, SHE, MYO15A, TRIR, LLPH, TAF6L, RAB6A, RBSN, BET1, PNISR, PARD6B,
OR6C6, EAF1, RBM33, SLC39A10, XPR1, PIK3CA, PRRC2A, SLC25A10, SLC27A1, PRKACA, KCTD10, TRAPPC9, SPIC, GGN, NDUFA2, SLC27A4, BHLHE40, TUBG2, PSMG1, DHODH, RRAGC, PSPC1, C16orf86, ZNF91, VPS16,
FAM229A, CCDC51, ITGB1, DERL2, PRB2, DIP2B, YIPF3, COX11, VPS4B, NDUFA3, HNF1B, UQCC1, WDR26, VPS39, METTL17, SLC35B2, WDR73, SLC25A51, NDUFS1, GAGE12H, UBE2Z, CPNE2, COX6B1, RPP25L, PARD3,
SPNS1, UNC50, BMF, IPPK, FOXM1, ARMC10, ERBB3, OR7G2, TRIP12, SCYL1, FAHD2A, SLC2A1, CAMLG, ICMT, SP2, CXXC1, NUAK1, PIK3R2, SGPP1, DDRGK1, HSBP1, PEX5, MPP3, CNBP, UBAP2L,
STAT5A, ITPKC, CEP131, AVP, KRTAP9-6, NPEPPS, NCKAP1, NME2, TMEM230, HOXC5, SLC17A7, SCNM1, ZFP36L2, SLC38A2, EPOP, HSPB9, EP300, PIGC, BARD1, CYP2A13, MED15, ARHGEF16, COX6C, H1-2, CXCL2,
ZNF780B
